# abnormal cochlear hair bundle tip links morphology

Organism: Mus musculus (genes given as human orthologs)
Source: Harmonizome dataset MPO Gene-Phenotype Associations
Set type: phenotype
Association: gene-phenotype associations from phenotyping studies of knockout mice
Measurement: association by various assays depending on phenotype

any structural anomaly in single, three-stranded interrow filaments that extend obliquely from the tip of one stereocilium to the lateral side of an adjacent taller stereocilium; in the mouse, tip links are already detectable prenatally and persist throughout life; tips links are thought to gate the mechanotransducer channel, are lost from the cell surface after exposure to either calcium chelator BAPTA or lanthanum, and resist degradation by the protease subtilisin (Mammalian Phenotype Ontology, MP_0004578)

Genes (4):
- CDH23 (cadherin related 23)
- GRXCR1 (glutaredoxin and cysteine rich domain containing 1)
- PCDH15 (protocadherin related 15)
- USH1C (USH1 protein network component harmonin)

Link: http://www.informatics.jax.org/searches/Phat.cgi?id=MP:0004578
